Organism: Homo sapiens
Source: Harmonizome dataset TISSUES Curated Tissue Protein Expression Evidence Scores
Set type: tissue
Association: protein-tissue associations by integrating evidence from manual literature curation
Measurement: association by literature curation

Genes (957):
AAK1, AAMDC, ABHD12, ABHD17A, ABHD17AP1, ABHD5, ABHD6, ABI1, ABL1, ABR, ACADVL, ACAP1, ACHE, ACOT4, ACOT7, ADAM11, ADAM22, ADAMTS18, ADCY3, ADCY8, ADCYAP1R1, ADGRB3, ADGRF3, ADRA1A, AFAP1L2,
AFF2, AHRR, AK9, AKAP8, AKAP8L, ALDOC, ALPL, AMER2, AMER3, AMPH, AMT, ANGPT2, ANK2, ANK3, ANKH, ANKRD28, ANKRD34A, ANKRD42, ANKS6, ANO10, AP3B2, APBB1, APOD, APOE, APP,
ARF1, ARF3, ARF4, ARHGAP22, ARHGAP5, ARK2C, ARL5A, ARSB, ASAH1, ASB16, ASIC4, ASPHD2, ATAD1, ATAD2, ATF3, ATIC, ATL2, ATP1A1, ATP1B3, ATP2A2, ATP5F1E, ATP5MG, ATP6V0E2, ATP6V1A, ATP6V1D,
ATP6V1E1, ATP8B2, ATXN1, AUP1, AVPI1, AVPR1B, B4GALNT4, B4GALT5, BABAM1, BAP1, BARHL1, BBOF1, BBOX1, BCL2L2, BEND6, BEX3, BICD1, BKGD, BLVRB, BMP10, BMPR2, BOLA1, BROX, BRPF1, BTN2A2,
C14orf132, C15orf61, C1orf174, C1QC, C1QTNF3, C2CD5, C9orf72, CA10, CA8, CABP1, CACNA1A, CACNA2D1, CACNG2, CACNG3, CACNG8, CALB1, CALB2, CALCRL, CAMK4, CANT1, CANX, CAP1, CAPRIN2, CARNS1, CATSPER3,
CBLN1, CCAR1, CCDC136, CCDC62, CCDC92, CCNG2, CCNY, CCSER2, CCT3, CCT7, CCT8, CDH17, CDH18, CDKL1, CDR2, CEBPD, CEP295, CFAP20, CFAP47, CFLAR, CGA, CHCHD10, CHCHD2, CHD1, CHGA,
CHGB, CHMP2B, CHN2, CHRNA6, CHRNB3, CIZ1, CKB, CKMT1A, CKMT1B, CLCA4, CLCN4, CLDN9, CLEC18B, CLIP3, CLN3, CLP1, CMPK1, CNBP, CNIH4, CNNM4, CNR1, CNTN1, CNTN5, CNTN6, COA4,
COPG1, COPS2, COPS4, COQ5, CORO7, COX10, COX16, COX17, COX18, COX6B1, CPA5, CPLANE1, CPLX1, CPLX2, CPLX4, CRB1, CRB2, CRHR1, CRYL1, CSDE1, CSE1L, CTNNA1, CTSC, CWC15, CYB5D1,
CYBC1, CYCS, CYP26B1, CYTH1, DAD1, DAO, DAPK1, DBNL, DCTN6, DDIT4L, DDX10, DDX25, DDX46, DEPDC5, DGKZ, DIPK2A, DIS3L2, DKK1, DLG2, DLG4, DMTF1, DNAJC5, DOC2A, DOLPP1, DPF1,
DPH5, DPM1, DPY19L3, DRC11, DROSHA, DTX3, DUSP11, DYNC1LI1, DYNLL1, EDNRA, EEF1D, EFCAB3, EFS, EIF1AX, EIF1B, EIF2A, EIF3K, EIF4E3, ELAVL2, EML2, EPM2A, ERBIN, ERCC1, ERO1B, ESYT3,
ETFB, EVPL, EXD3, EXOSC3, FADS1, FADS6, FAIM2, FAM171B, FAM174A, FBXO15, FBXO2, FDFT1, FGA, FGF1, FGF5, FGFR2, FGFR4, FGGY, FIBP, FKBP7, FLRT2, FLVCR2, FN1, FNBP1L, FOLR2,
FRMD3, FSCN2, FTH1, FYB1, G6PC2, GABARAPL2, GABBR1, GABBR2, GABRA1, GABRA2, GABRA6, GADL1, GAL, GALNT13, GAMT, GARNL3, GAS7, GATC, GBGT1, GCAT, GCNT2, GDF6, GEMIN5, GET3, GFRA1,
GFRA3, GGPS1, GH1, GHRHR, GHSR, GIPC1, GJA1, GJB3, GLI3, GLRA2, GM2A, GNB5, GNG13, GNG3, GNG5, GNRHR, GPATCH11, GPR179, GPR37L1, GPR50, GPR83, GRB10, GRIA1, GRID2, GRID2IP,
GRIN1, GRIN2A, GRIN2B, GRM4, GRPEL2, GSS, GSTA4, GSTK1, GTF2H2, GTF3C6, GZF1, H1-3, H2AZ1, H4C1, H4C11, H4C12, H4C13, H4C14, H4C15, H4C16, H4C2, H4C3, H4C4, H4C5, H4C6,
H4C8, H4C9, HAGHL, HAPLN2, HAUS3, HDGF, HIF3A, HILPDA, HMG20B, HMGB1, HMGCLL1, HNMT, HNRNPA1, HNRNPA1L2, HNRNPC, HNRNPH1, HPCAL4, HPGDS, HS6ST1, HSP90AA1, HTR2A, HVCN1, HYAL4, HYOU1, IFI6,
IFNA1, IFNA13, IFT122, IFT46, IGF2, IGSF1, IL15, IL16, IL36A, ILK, IMMP1L, ING4, INPP5J, INSIG2, IRAK1BP1, ITGB4, ITM2B, ITM2C, JAML, JKAMP, JMY, KAT7, KCND1, KCNJ10, KCNJ3,
KCNJ5, KCNJ6, KCNK10, KCNK9, KCNMA1, KCTD14, KCTD18, KHDC1, KIF15, KIF1B, KIZ, KLF4, KLHL2, KLHL8, KNDC1, KRT222, KRT72, KRT83, KRTAP22-1, KRTAP5-2, KTN1, KY, LACTB, LAMC2, LANCL3,
LAT2, LCMT1, LCN1, LDAF1, LDLRAD3, LETM1, LHB, LHX1, LILRA4, LMBR1L, LMBRD1, LMTK1, LPIN1, LPL, LRIT3, LRP6, LSM1, MACROH2A1, MAD2L2, MALSU1, MAN2C1, MAOA, MAP2K5, MAP3K4, MAP4,
MAPK13, MAPK15, MAPK4, MAPKAP1, MCEMP1, MCF2L2, MDGA1, MDH1, MEAF6, MED13L, MED22, MET, METTL6, MGAT3, MGST3, MLH1, MMAA, MOAP1, MORC2, MOV10L1, MPP1, MRO, MRPL13, MRPL33, MRPL42,
MRPS18B, MRPS21, MRPS33, MRTFB, MSH6, MSRA, MSTO1, MTCL1, MTCL2, MTOR, MTUS2, MUS81, MYH2, MYO15A, MYRFL, NACA, NACA3P, NAF1, NAGK, NAP1L1, NAP1L5, NAPG, NAT10, NCOA3, NCOA6,
NCOR2, NDRG2, NDRG4, NDUFA13, NDUFB1, NDUFB8, NDUFB9, NDUFS1, NDUFS3, NDUFV1, NDUFV3, NEURL2, NEUROD1, NFKBIA, NFKBIZ, NFU1, NGFR, NINL, NIPBL, NMU, NNAT, NOS1, NOTO, NOVA1, NPC1,
NPM2, NQO2, NRBF2, NRBP2, NREP, NRG1, NSF, NSMAF, NSUN7, NTAQ1, NTF3, NTN1, NTNG1, NUDC, NUDT18, NUDT4, NUP54, NUPR1, NUTF2, OCIAD1, ODAD2, ODF2L, OGN, OLA1, OMA1,
OPRL1, OR10J1, OR12D2, OTOR, OTUD6B, OTX2, OXCT1, P2RX2, PAPLN, PAX5, PAX6, PCBP3, PCDHA10, PCDHAC2, PCSK6, PCSK9, PDCD5, PDCL, PDE4C, PDZD11, PEBP1, PENK, PEX14, PGK1, PGRMC1,
PHACTR1, PHC2, PHF3, PHKG2, PHLDA3, PHOSPHO1, PHYHIPL, PI16, PIGK, PIGP, PIP4P1, PITHD1, PIWIL4, PLAGL1, PLEKHB2, PLEKHG4, PLK5, PLXDC1, PMF1, PNMA1, PNMA2, PNMA3, PNPLA6, POLD2, POLG2,
POLR1D, POLR2G, POLR2L, POLR3H, POMC, POMT2, POPDC3, POU1F1, PPFIA4, PPM1K, PPP1CB, PPP1R17, PPP1R7, PPP2R3C, PPP4R1, PPP6C, PPT1, PRB4, PRDX2, PRDX5, PRKAR1B, PRKAR2A, PRKCQ, PRODH, PRRT1,
PSMA6, PSMC1, PSMC5, PSMD4, PSRC1, PTCHD1, PTGES3, PTH1R, PTN, PTPN12, PTPN23, PTPRR, PTPRZ1, PTTG1, PTTG3P, PVALB, PYDC1, QDPR, QPCT, QPCTL, R3HCC1L, RAB10, RAB11B, RAB11FIP3, RAB27A,
RAB3A, RAB8A, RAB8B, RAB9B, RACK1, RAD21, RALY, RAN, RAP1GAP2, RASD1, RASGEF1A, RASSF2, RBFOX3, RBM25, RBM48, RBM4B, RBP7, RCN1, RDH12, RFX3, RGN, RGS9BP, RHBDD2, RHBDL3, RHBG,
RHOC, RIPOR1, RLF, RMP64, RNF113A, RNF168, RNF180, RNF25, RNFT1, RNPC3, ROM1, RPL10A, RPL19, RPL23, RPL24, RPL26L1, RPL27, RPL28, RPL29, RPL30, RPL31, RPL32, RPL36A, RPL37, RPL37A,
RPL39, RPL7A, RPLP1, RPLP2, RPS15A, RPS20, RPS23, RPS24, RPS26, RPS29, RPS3, RPS3A, RPS6, RPS6KA6, RPS6KL1, RPS7, RSBN1L, RSKR, RSL1D1, RTN4, RTRAF, RUNDC3A, RUVBL1, RYR2, S100PBP,
S1PR1, SAMD9, SAMM50, SAR1B, SARAF, SCARB2, SCD, SCFD1, SCG2, SCG3, SCG5, SCGN, SCRN1, SDHA, SEBOX, SEC11C, SETD2, SEZ6, SEZ6L2, SF1, SFI1, SGMS1, SGPL1, SH3BP2, SIRPD,
SIRT7, SLC12A4, SLC16A3, SLC16A4, SLC18A2, SLC18B1, SLC1A3, SLC25A21, SLC25A23, SLC25A28, SLC25A43, SLC26A10P, SLC35B1, SLC35E2A, SLC35E2B, SLC35F1, SLC35G2, SLC38A11, SLC46A3, SLC47A1, SLC4A1, SLC4A10, SLC50A1, SLC6A12, SLC6A15,
SMDT1, SMPX, SMYD4, SNAP91, SNCAIP, SNRNP200, SNRPB2, SNRPD1, SNRPE, SNRPN, SNUPN, SNX18, SNX2, SNX3, SON, SOX14, SPEG, SPEN, SPIN1, SPOCK1, SPP1, SPRY2, SPRY3, SPTBN5, SRCIN1,
SRRM4, SSBP2, SSBP3, SSH3, SSR3, SSX2IP, ST8SIA3, ST8SIA5, STK35, STRAP, STXBP5, SUMO2, SUN1, SURF4, SYNE1, SYNGR1, SYNJ1, SYPL2, SYT14, SYT15, SYT2, SYT4, TAF13, TALDO1, TARDBP,
TARS1, TARS3, TASOR, TCEAL2, TCEAL4, TCEAL7, TDRD5, TEF, TENT4A, TEP1, THAP10, THRB, TIMP4, TLE5, TLR4, TMCC2, TMEM120B, TMEM132B, TMEM14A, TMEM179, TMEM182, TMEM220, TMEM222, TMEM229B, TMEM44,
TMEM9, TMOD2, TMSB4X, TOE1, TOM1, TOR1A, TP53BP1, TPI1, TPPP3, TRADD, TRAF1, TRAF2, TRAK2, TRAPPC2L, TRAPPC4, TRAPPC9, TRHR, TRIM52, TRIM67, TSEN54, TSPAN13, TTBK2, TTC8, TTC9B, TTLL7,
TTYH1, TTYH3, TUBA1A, TUBA4A, TUBB, TVP23B, TXN, TXNDC9, TXNL4A, UBE2F, UBE2Q1, UBE4B, UFL1, ULBP1, UNC13C, UQCC1, UQCC2, UQCRQ, UROS, USP31, UST, UTS2B, VAMP2, VARS2, VASP,
VBP1, VCP, VDAC1, VIPR1, VMA22, VN1R1, VPS25, WDR83OS, WFDC9, WIPF2, WSB1, WSCD2, YPEL4, YWHAH-AS1, ZBTB33, ZBTB39, ZC4H2, ZCCHC12, ZFP2, ZFR, ZFYVE21, ZFYVE28, ZIC1, ZIC4, ZNF12,
ZNF195, ZNF273, ZNF28, ZNF324B, ZNF34, ZNF350, ZNF354B, ZNF365, ZNF417, ZNF439, ZNF442, ZNF454, ZNF471, ZNF497, ZNF512, ZNF521, ZNF565, ZNF567, ZNF574, ZNF577, ZNF593, ZNF638, ZNF684, ZNF688, ZNF708,
ZNF765, ZNF846, ZNF860, ZNG1B, ZP2, ZSCAN1, ZSCAN4

Gene list: brain stem
The part of the brain composed of the mesencephalon, pons, and medulla oblongata and connecting the spinal cord with the forebrain and cerebrum. (BRENDA Tissue and Enzyme Source Ontology, BTO_0000146)
